RP11-184E9.2
Homo sapiens, miEAA, NPInter mature

microRNAs (3):
- hsa-miR-7-2-3p
- hsa-miR-499a-3p
- hsa-miR-155-3p
